# hereditary sensory and autonomic neuropathy type 1C

Organism: Danio rerio
Source: Alliance of Genome Resources disease annotations
Evidence codes: IEA electronic annotation

A hereditary sensory and autonomic neuropathy type 1 that has material basis in heterozygous mutation in the SPTLC2 gene on chromosome 14q24.

Associated genes (2):
- sptlc2b (serine palmitoyltransferase, long chain base subunit 2b): implicated via orthology, IEA based on SPTLC2 (Hsa)
- sptlc2a (serine palmitoyltransferase, long chain base subunit 2a): implicated via orthology, IEA based on SPTLC2 (Hsa)

Identifier: DOID:0070157
Synonyms: hereditary sensory and autonomic neuropathy, type IC; hereditary sensory and autonomic neuropathy, type IC, severe; hereditary sensory neuropathy type 1C; hereditary sensory neuropathy, type IC; HSAN1C; HSAN IC
Parent terms: is a hereditary sensory and autonomic neuropathy type 1
